# regulation of cell differentiation

Organism: Homo sapiens
Source: Harmonizome dataset GO Biological Process Annotations 2025
Set type: biological process
Association: gene-biological process associations from curated gene annotations
Measurement: association by literature curation

Any process that modulates the frequency, rate or extent of cell differentiation, the process in which relatively unspecialized cells acquire specialized structural and functional features. (Gene Ontology, GO_0045595)

Genes (202):
ACTL6A, ACTL6B, ACVR1B, ALK, ALOX15B, ALOX5, ANP32B, APLF, AREG, ARID1A, ARID1B, ARID2, ATF4, BCL6, BCL6B, BCL7A, BCL7B, BCL7C, BICRA, BICRAL, BIN1, BIRC2, BLTP1, BMP8B, BRD7,
BRD9, CAMK1, CASZ1, CCN2, CCN3, CCN4, CCN5, CCN6, CCNT2, CD24, CDK5R1, CDK5RAP1, CDK5RAP2, CDK5RAP3, CDK6, CDK9, CEBPB, CEBPD, CHD3, CHD4, CLASP1, CLASP2, CSF1, CTNNB1, DAG1,
DDX17, DDX5, DLL1, DLX1, DLX2, DPEP3, DPF1, DPF3, EDN3, EIF2AK2, ELL3, EMP2, EPHA3, FES, FGF8, FGFR1, FGFR2, FLOT2, GATA3, GATAD2A, GATAD2B, GCM1, GDNF, GNB3, GPS2,
GREM1, GSK3B, HDAC1, HDAC2, HEMGN, HES5, HEY1, HEY2, HOPX, HSP90AB1, ID2, IGF2, INS, INSM1, ISL1, KLF4, KLHL41, KLK6, LEF1, LIF, LOC102724428, LRP12, LTK, MBOAT2, MCRIP1,
MDK, MEGF10, MOSMO, MTA1, MTA2, MTA3, MUSK, NANOG, NELL1, NEUROD1, NEUROD4, NF1, NLGN1, NOTCH4, NR1D1, NR1D2, NREP, NSUN2, OCIAD1, OR10J5, PA2G4, PBRM1, PDCD2, PHF10, PHLDB1,
PHLDB2, PLEKHB1, PLEKHB2, POTEF, POU4F2, PPP1R13L, PPP2CA, PPP2R1A, PPP3CA, PRAME, PRKCA, PTBP1, PTHLH, PTK2, PTPRQ, QKI, RBBP4, RBBP7, RELN, REST, RNASE3, ROCK1, RORC, RPS6KA1, RPS6KA3,
RUNX1, RUNX2, RUNX3, SCIN, SERPINF2, SHH, SINHCAF, SIX1, SLC6A6, SMAD2, SMAD3, SMAD7, SMARCA2, SMARCA4, SMARCB1, SMARCC1, SMARCC2, SMARCD1, SMARCD2, SMARCD3, SMARCE1, SMOC1, SMYD5, SNAI2, SPOCK2,
SRF, SS18, SUPT6H, SUZ12, TAF8, TBX1, TCFL5, TENT5C, TFAP2A, TFAP2B, TGFB1, TGFBR1, TGFBR2, TIAM1, TNF, TNR, TNXB, TRIP4, TRPS1, UQCC2, VHL, YWHAG, YWHAH, ZFHX2, ZFHX3,
ZFP36L1, ZNF268

Link: http://amigo.geneontology.org/amigo/term/GO:0045595
